Organism: Homo sapiens
Source: MSigDB 2026.2.Hs, KEGG MEDICUS pathways

Members (6):
- C1QC (complement C1q C chain)
- GULP1 (GULP PTB domain containing engulfment adaptor 1)
- MEGF10 (multiple EGF like domains 10)
- C1QA (complement C1q A chain)
- C1QB (complement C1q B chain)
- RAC1 (Rac family small GTPase 1)

Gene list: KEGG_MEDICUS_REFERENCE_MEGF10_MEDIATED_RECOGNITION_AND_ENGULFMENT
Pathway Definition from KEGG: PtdSer(outer) -> (C1QA,C1QB,C1QC) -> MEGF10 -> GULP1 -> RAC1. MEGF10-mediated recognition and engulfment. Pathway ID: N01763. Pathway type: Reference. Pathway class: nt06535 Efferocytosis.
Exact source: N01763
